HOXA7 human tf ARCHS4 coexpression
Homo sapiens, Enrichr library ARCHS4 TFs Coexp

Set type: genes whose expression correlates most with the named gene across public RNA-seq samples
Resource: http://amp.pharm.mssm.edu/archs4

Genes (299):
ABCG1 ABHD17AP4 ABHD17AP5 AC006449.1 AC006449.2 AC010970.2 AC016577.1 AC018804.6 AC097523.1 AC103563.4 AC138645.1 AC241585.1 ADA ADPGK AK2 AKR1C6P ANKK1 ANP32B AOX3P ARHGAP4 ARHGDIB ARL6IP4 ARMC5 ARMC8 ARMH1
ATG4D AURKAIP1 BCL2L10 BLNK BLOC1S4 BNIP3P41 BOD1 BTG4 BTK BZW2 C16orf86 C3orf80 CALHM2 CALHM6 CAT CCDC15 CCDC154 CCDC42 CD300LF CD34 CD74 CDK6 CLEC11A CMC4 CNOT10
CNPPD1 COMMD2 COMMD7 COMT COPE COQ8B CPA3 CPNE2 CRYGD CTBP2P6 CTC-498M16.3 CTC-512J12.6 CXCL12 CYTL1 DAPK3 DCK DCLRE1CP1 DDX28 DHRS12 DNMT1 DNTT DOHH DOK3 DPP7 DRAP1
DUS3L E2F4 E4F1 EBLN1 EGFL7 ELK3 ELMO1 EMID1 ENPP7P1 EPDR1 ERCC1 ERG EZHIP FAM30B FAM30C FBXW11P1 FBXW9 FLT3 FUT7 GATA2 GDF5 GIPC3 GJD3 GNA15 GNAI1
GPR146 GTF2H4 GUCY1B2 H1-8 HENMT1 HHEX HLA-DRB4 HOXA10 HOXA4 HOXA5 HOXA6 HOXA9 HOXB3 HOXB5 HOXB6 HOXB7 HOXB8 HOXC6 HOXC9 HOXD8 HOXD9 HPGDS HSH2D HSPB2 ICAM2
IDH2 IGHJ1 IGHJ2P IGHJ3 IGHV1-58 IGHV3-41 IGLL1 IKBKGP1 IMP3 IMPA2 INKA1 INSL3 KLHDC2 KPNA7 KRT8P41 LGALS9 LIME1 LIN37 LINGO3 LMO2 LOC440461 LRRC61 LRRC75A LSP1 LYPLA2P1
LYSMD2 MACROH2A1 MAF1 MAPKAPK3 MBTD1 MDFIC MGST2 MIF4GD MIPEPP3 MOS MPG MRPL11 MRPL57 MRPS16 MSH3 MSRB3 MYB MZB1 N4BP2L1 NAPRT NCAPD2P1 NFE2 NHERF1 NHLRC1 NIPSNAP3B
NLE1 NPR3 NSMCE4A NUDT1 NUDT7 OGFOD2 OR2T33 OR52H2P P2RX1 PA2G4P3 PBXIP1 PCDHGA10 PCP4L1 PIGS PLAAT4 PLD4 PLEKHA3P1 PNN PPP3CC PRKG2 PRSS21 PRSS57 PSMB10 PTDSS2 PTPRCAP
PWWP2B PYCARD RAB37 RALBP1 RASSF1 RBM19 RBM42 REST RHOT2 RILP RNF126 RP11-112N19.1 RP11-1223D19.1 RP11-187C18.4 RP11-294C11.5 RP11-346J10.2 RP11-420K14.2 RP11-424C20.2 RP11-458D21.5 RP11-478C6.2 RP11-65B7.2 RP11-927P21.7 RP4-583P15.15 RPL7P53 RPS10-NUDT3
RPS6 RSL1D1 RTN4RL2 RUNX2 SARS2 SASH3 SCAND1 SCCPDH SDHA SELL SERPINB1 SH3KBP1 SHFL SIGLEC17P SIPA1 SLA2 SLC16A13 SLC25A6 SLC39A3 SLC5A5 SLC66A3 SMIM10L1 SMIM24 SMURF2P1 SPDYE8
SPG21 SPINK2 SPNS3 SPSB2 SRSF2 SSBP4 ST8SIA6 STAG3L2 STAG3L3 STING1 STUB1 SVIL2P TALDO1 TESMIN TGFBRAP1 THAP11 TMEM134 TMEM150A TMIGD2 TMPRSS9 TNFSF13 TOMM40 TRAPPC5 TRAPPC6A TRBJ2-2P
TRBJ2-3 TRBJ2-4 TRBJ2-5 TRBJ2-6 TRBV12-3 TRBVB TSTD1 TTC24 UBALD1 UBE2FP3 VPS51 WEE2 WWOX ZAR1L ZBED1 ZBTB35 ZCWPW1 ZFP36L2 ZNF511 ZNF524 ZNF840P ZNF852 ZNF879 ZNRF2P2
